Organism: Candida parapsilosis CDC317
Source: Gene Ontology annotations
Aspect: molecular function
Evidence codes: IEA electronic annotation

Genes annotated directly (1):
- SBA1: enables, IEA

GO term: Hsp90 protein binding
Binding to Hsp90 proteins, any of a group of heat shock proteins around 90kDa in size.
Identifier: GO:0051879
Synonyms: Hsp90 binding; Hsp90 class protein binding
Parent terms: is a heat shock protein binding
